Organism: Candida albicans SC5314
Source: Gene Ontology annotations
Aspect: biological process
Evidence codes: IMP mutant phenotype

Genes annotated directly (2):
- EFG1 (KilA-N domain-containing central transcriptional regulator EFG1): acts upstream of or within, IMP PMID:10865906
- URA3 (orotidine-5'-phosphate decarboxylase): acts upstream of or within, IMP PMID:10865906

GO term: cell migration
The controlled self-propelled movement of a cell from one site to a destination guided by molecular cues.
Identifier: GO:0016477
Parent terms: is a cell motility
